Compound: TNF-ALPHA
Species: Homo sapiens
Database: DGIdb

Targets (24):
- CCL11 (C-C motif chemokine ligand 11): NCI
- CCL25 (C-C motif chemokine ligand 25): NCI
- CCNA2 (cyclin A2): NCI
- CDK2 (cyclin dependent kinase 2): NCI
- COL1A2 (collagen type I alpha 2 chain): NCI
- CTSG (cathepsin G): NCI
- DEFB4A (defensin beta 4A): NCI
- EZR (ezrin): NCI
- FCGR2B (Fc gamma receptor IIb): NCI
- GHRL (ghrelin and obestatin prepropeptide): NCI
- GNRH1 (gonadotropin releasing hormone 1): NCI
- IBSP (integrin binding sialoprotein): NCI
- IFI27 (interferon alpha inducible protein 27): NCI
- IL17F (interleukin 17F): NCI
- MARCKSL1 (MARCKS like 1): NCI
- NR3C1 (nuclear receptor subfamily 3 group C member 1): NCI
- NR5A1 (nuclear receptor subfamily 5 group A member 1): NCI
- OSM (oncostatin M): NCI
- PLA2G1B (phospholipase A2 group IB): NCI
- PTGES (prostaglandin E synthase): NCI
- SLC2A4 (solute carrier family 2 member 4): NCI
- SLPI (secretory leukocyte peptidase inhibitor): NCI
- TFAP2A (transcription factor AP-2 alpha): NCI
- TGM2 (transglutaminase 2): NCI
